Gene list: GOBP_MAGNESIUM_ION_TRANSMEMBRANE_TRANSPORT
Species: Homo sapiens
Database: MSigDB 2026.2.Hs, GO biological process
Description: magnesium ion transmembrane transport
Exact source: GO:1903830

Members (20):
- CLDN16 (claudin 16)
- CNNM2 (cyclin and CBS domain divalent metal cation transport mediator 2)
- CNNM4 (cyclin and CBS domain divalent metal cation transport mediator 4)
- MAGT1 (magnesium transporter 1)
- MMGT1 (membrane magnesium transporter 1)
- MRS2 (magnesium transporter MRS2)
- NIPA1 (NIPA magnesium transporter 1)
- NIPA2 (NIPA magnesium transporter 2)
- NIPAL1 (NIPA like domain containing 1)
- NIPAL2 (NIPA like domain containing 2)
- NIPAL3 (NIPA like domain containing 3)
- NIPAL4 (NIPA like domain containing 4)
- SLC41A1 (solute carrier family 41 member 1)
- SLC41A2 (solute carrier family 41 member 2)
- SLC41A3 (solute carrier family 41 member 3)
- TMEM94 (transmembrane protein 94)
- TRPM6 (transient receptor potential cation channel subfamily M member 6)
- TRPM7 (transient receptor potential cation channel subfamily M member 7)
- TUSC3 (tumor suppressor candidate 3)
- ZDHHC13 (zDHHC palmitoyltransferase 13)
